Disease: syndromic microphthalmia 9
Species: Xenopus tropicalis
Database: Alliance of Genome Resources disease annotations
Description: A syndromic microphthalmia characterized by bilateral clinical anophthalmia, pulmonary hypoplasia or aplasia, cardiac malformations, and diaphragmatic defects that has material basis in homozygous or compound heterozygous mutation in the STRA6 gene on chromosome 15q24.1.
Identifier: DOID:0111807
Synonyms: anophthalmia/microphthalmia and pulmonary hypoplasia; anophthalmia-pulmonary hypoplasia syndrome; Anophthalmia with Pulmonary Hypoplasia; clinical anophthalmia mild facial dysmorphism lung heart and diaphragm malformations; clinical anophthalmia with mild facial dysmorphism and variable malformations of the lung, heart, and diaphragm; ISOLATED ANOPHTHALMIA-MICROPHTHALMIA SYNDROME
Parent terms: is a autosomal recessive disease; is a syndromic microphthalmia; is a lung disease; is a Anophthalmia
Evidence codes: IEA electronic annotation

Associated genes (1):
- stra6 (signaling receptor and transporter of retinol STRA6): implicated via orthology, IEA based on STRA6 (Hsa), stra6 (Dre)
